# organ system benign neoplasm

Organism: Danio rerio
Source: Alliance of Genome Resources disease annotations
Further genes annotated only to more specific terms: 522
Evidence codes: IEA electronic annotation

A benign neoplasm that is classified by the organ system from which it is arising from.

Associated genes (2):
- lats2 (large tumor suppressor kinase 2): implicated via orthology, IEA based on LATS2 (Hsa)
- lats1 (large tumor suppressor kinase 1): implicated via orthology, IEA based on LATS1 (Hsa)

Identifier: DOID:0060085
Parent terms: is a benign neoplasm; is a Neoplasms by Site
Child terms with annotated genes: respiratory system benign neoplasm (53); reproductive organ benign neoplasm (32); gastrointestinal system benign neoplasm (241); endocrine organ benign neoplasm (80); cardiovascular organ benign neoplasm (85); thoracic benign neoplasm (4); musculoskeletal system benign neoplasm (87); nervous system benign neoplasm (68); integumentary system benign neoplasm (53); urinary system benign neoplasm (3)
